Organism: Homo sapiens
Source: miEAA, miRBase Seed family mature

microRNAs (1):
hsa-miR-25-5p

microRNA set: GGCGGAG
